Organism: Homo sapiens
Source: Harmonizome dataset GO Molecular Function Annotations 2025
Set type: molecular function
Association: gene-molecular function associations from curated gene annotations
Measurement: association by literature curation

Genes (34):
AGO1 AGO2 CCAR2 CDC73 CTR9 DHX9 ELOF1 ELP2 ELP4 ERBB2 ERCC5 ESRRB GTF2B HNRNPU MAF1 NCOA3 PAF1 PCF11 POLR2M RECQL5 RPRD1A RPRD1B RPRD2 RRN3 RTRAF
SCAF8 SMYD2 SPTY2D1 SUPT4H1 URI1 UVSSA WAC WDR43 ZNF326

Gene list: RNA polymerase core enzyme binding
Interacting selectively and non-covalently with an RNA polymerase core enzyme, containing a specific subunit composition defined as the core enzyme. (Gene Ontology, GO_0043175)
Link: http://amigo.geneontology.org/amigo/term/GO:0043175
